occult macular dystrophy
Xenopus laevis, Alliance of Genome Resources disease annotations

A macular degeneration that is characterized by a central cone dysfunction leading to a loss of vision with a normal fundus and normal fluorescein angiography findings.

Identifier: DOID:0050578
Synonyms: OCCULT MACULOPATHY; OCMD; OMD
Parent terms: is a macular degeneration
Evidence codes: IEA electronic annotation

Associated genes (2):
- rp1l1.L (retinitis pigmentosa 1 like 1 L homeolog): implicated via orthology, IEA based on RP1L1 (Hsa)
- rp1l1.S (retinitis pigmentosa 1 like 1 S homeolog): implicated via orthology, IEA based on RP1L1 (Hsa)
